Organism: Rattus norvegicus
Source: Gene Ontology annotations
Aspect: cellular component
Evidence codes: IEA electronic annotation; ISO sequence orthology

Genes annotated directly (2):
- Anxa2 (annexin A2): part of, ISO
- Pcsk9 (proprotein convertase subtilisin/kexin type 9): part of, IEA; ISO

GO term: PCSK9-AnxA2 complex
A protein complex consisting of the serine protease PCSK9 (proprotein convertase subtilisin/kexin-9) and annexin A2 (AnxA2).
Identifier: GO:1990667
Synonyms: PCSK9-Annexin A2 complex; PCSK9.AnxA2 complex; PCSK9:ANXA2 complex
Parent terms: is a protein-containing complex
